# The citric acid (TCA) cycle and respiratory electron transport

Organism: Homo sapiens
Source: miEAA, miRPathDB Reactome mature

microRNAs (10):
hsa-let-7a-5p, hsa-let-7e-5p, hsa-miR-100-5p, hsa-miR-3146, hsa-miR-320c, hsa-miR-324-5p, hsa-miR-615-3p, hsa-miR-652-3p, hsa-miR-744-5p, hsa-miR-99a-5p
